# Pseudohypoaldosteronism, Type I, Autosomal Dominant

Organism: Homo sapiens
Source: DisGeNET, all sources
Class: Disease or Syndrome

Score 0.3 or more (10):
- NR3C2 (nuclear receptor subfamily 3 group C member 2)
- GNAS (GNAS complex locus)
- SCNN1A (sodium channel epithelial 1 subunit alpha)
- SCNN1B (sodium channel epithelial 1 subunit beta)
- SCNN1G (sodium channel epithelial 1 subunit gamma)
- STX16 (syntaxin 16)
- KLHL3 (kelch like family member 3)
- WNK1 (WNK lysine deficient protein kinase 1)
- WNK4 (WNK lysine deficient protein kinase 4)
- GNAS-AS1 (GNAS antisense RNA 1)

Score 0.1 to 0.3 (1):
CUL3

Score below 0.1, mostly text-mined (2):
- REN (renin)
- SGK1 (serum/glucocorticoid regulated kinase 1)

UMLS: C1449842
